Organism: Danio rerio
Source: Gene Ontology annotations
Aspect: molecular function
Evidence codes: IBA biological aspect of ancestor

Genes annotated directly (1):
- slc18a2 (solute carrier family 18 member 2): enables, IBA

GO term: serotonin:sodium:chloride symporter activity
Enables the transfer of a solute or solutes from one side of a membrane to the other according to the reaction: serotonin(out) + Na+(out) + Cl-(out) = serotonin(in) + Na+(in)+ Cl-(in).
Identifier: GO:0005335
Synonyms: serotonin transmembrane transporter activity; sodium/serotonin symporter activity
Parent terms: is a monoamine transmembrane transporter activity; is a sodium:chloride symporter activity
